Gene set: PMC7206055-41598 2020 64903 MOESM1 ESM.xls-XJ Vs RJ up-Unnamed 6
Species: Homo sapiens
Database: Enrichr library Rummagene signatures
Study: PMC7206055
Set type: gene sets mined from supplementary tables of open-access papers
Resource: https://rummagene.com/

Labelled up (50):
SGK3, ANKRD27, C8orf44-SGK3, EID1, CANX, DNAJC10, SLK, FGF2, PNRC1, ETS2, NNT, PTX3, CEBPB, CCND2, NARS1, PRNP, LATS1, PREPL, COL18A1, ZRANB2, HAUS2, CLEC4E, CENPB, SRSF10, ABHD5,
SLC38A2, WWTR1, GKN1, MDFIC, CTNND1, ERLEC1, NAA60, TFAP2A, TAP2, MYADM, FAR2, CDK1, SNW1, PRPF39, PTPN12, BUB1, KYNU, HMGCR, CYP17A1, GOLGA7, ABCA1, SOD2, CREG1, AGRP, ARFGEF1
